# Warburg Effect

Organism: Rattus norvegicus
Source: SMPDB, Enrichment Map gene sets
Note: members projected from human orthologs

Genes (35):
- Aco1 (aconitase 1)
- Aco2 (aconitase 2)
- Aldob (aldolase, fructose-bisphosphate B)
- Cs (citrate synthase)
- Dld (dihydrolipoamide dehydrogenase)
- Dlst (dihydrolipoamide S-succinyltransferase)
- Eno1 (enolase 1)
- Fh (fumarate hydratase)
- G6pd (glucose-6-phosphate dehydrogenase)
- Glud1 (glutamate dehydrogenase 1)
- Gpi (glucose-6-phosphate isomerase)
- Idh1 (isocitrate dehydrogenase (NADP(+)) 1)
- Idh3a (isocitrate dehydrogenase (NAD(+)) 3 catalytic subunit alpha)
- Idh3b (isocitrate dehydrogenase (NAD(+)) 3 non-catalytic subunit beta)
- Idh3g (isocitrate dehydrogenase (NAD(+)) 3 non-catalytic subunit gamma)
- Mdh1 (malate dehydrogenase 1)
- Mpc1 (mitochondrial pyruvate carrier 1)
- Ogdh (oxoglutarate dehydrogenase)
- Pc (pyruvate carboxylase)
- Pdhb (pyruvate dehydrogenase E1 subunit beta)
- Pdhx (pyruvate dehydrogenase complex, component X)
- Pfkl (phosphofructokinase, liver type)
- Pgam2 (phosphoglycerate mutase 2)
- Pgk1 (phosphoglycerate kinase 1)
- Pgls (6-phosphogluconolactonase)
- Pkm (pyruvate kinase M1/2)
- Rpia (ribose 5-phosphate isomerase A)
- Sdhb (succinate dehydrogenase complex iron sulfur subunit B)
- Sdhc (succinate dehydrogenase complex subunit C)
- Slc16a1 (solute carrier family 16 member 1)
- Slc1a5 (solute carrier family 1 member 5)
- Slc2a2 (solute carrier family 2 member 2)
- Suclg1 (succinate-CoA ligase GDP/ADP-forming subunit alpha)
- Suclg2 (succinate-CoA ligase GDP-forming subunit beta)
- Tkt (transketolase)

Identifier: SMP0087270
